SKNAS_AUTONOMIC_GANGLIA
Homo sapiens, Harmonizome dataset CCLE Cell Line Proteomics

Neuroblastoma cell line (Cancer Cell Line Encyclopedia)

Link: https://depmap.org/portal/cell_line/SKNAS_AUTONOMIC_GANGLIA
Set type: cell line
Association: gene-cell line associations by differential expression of genes across cell lines
Measurement: protein expression by mass spectrometry

Genes (356):
MED28, CDCA8, ZNF292, LIPE, CAVIN3, FAU, PMS2, AHCYL2, FAHD2A, DDOST, CLDND1, TLCD4, ERBB4, MTHFSD, FUT8, PIK3R4, BLVRB, SCCPDH, PTER, BRAF, COA4, KCNAB2, SIDT2, IFT88, GNA11,
ZNF800, ANTXR1, SNAPIN, ACOT11, SKI, SLC4A1AP, SYPL1, METTL16, AGR3, SNX18, TSPAN1, STRN3, MGAT1, MAP4K3, AZI2, CDH13, STK36, MTA3, DVL3, SS18L1, ABR, NIP7, GLDC, GPS1, RPL27,
CSRP3, RAB11FIP1, HEATR5A, KIF18B, DHX57, C14orf93, CTSH, GTF2I, RAE1, MYL6, DYNC2H1, ZBTB10, TPRN, UBL3, RNF123, BORCS8, CAMLG, NAE1, SDF4, INTS4, ATAD3A, GART, GFM2, PSPC1, UBR2,
TMPO, RMI2, SLC52A1, PI4K2B, ACTL6A, ALG11, NXT1, FAT1, DST, MON2, LPCAT2, NCOA2, OGA, DPH7, PNO1, BRPF3, TSPYL1, GSTZ1, FH, SPNS1, PSMD3, H1-1, INTS2, XXYLT1, KRT16,
RPF2, ACSS2, RPS5, GORASP1, FAIM, ACAA2, RC3H2, SERINC3, ATRIP, HACD3, KLF13, FTSJ1, SLC25A13, RPP40, ARID4A, MTIF3, PLXNB3, ARHGEF5, RPP25L, GLUD1, ANKRD52, CDC16, PPFIA1, EFR3A, RBM28,
ME3, KIFBP, FST, RAPGEF6, GEMIN4, CIAPIN1, ANO6, BTBD1, HLA-DRB3, ZFAND3, GBA1LP, PARP1, SSBP1, SREBF2, TMEM134, HOMER2, CYB5R2, ADGRG6, CHID1, CARMIL1, ABCF1, RPS23, MAN1A2, PDLIM1, POC1B,
AXL, PIGH, SH3GL1, ISG20L2, RHBDF2, CCN3, SEC63, AGO2, CEACAM5, GDPD1, OSBPL10, EXOSC9, NEDD4, NUP98, LIN28B, INSL3, KLHL13, CAPG, TSPAN31, SRRT, ANXA1, HNMT, TNFAIP8, MGAT2, NOTCH1,
GSTM3, CLTC, VPS36, EPHB2, SERINC5, KDELR1, IGKC, PDK1, SSR1, GARS1, SLC18A1, CYFIP1, POP4, LRRC41, TRPV2, SMC6, ARF4, TPP2, TRIP10, IMMT, CSNK1A1, APOL2, HERC1, PFAS, ICAM5,
URM1, G6PC3, GLB1, GLS, TAP2, RC3H1, PSMD5, IRF2BP2, SAP30L, SCARB2, CCDC32, TNFRSF12A, CAMKK1, GALNT5, EPHB4, LIMD1, TMED2, DKK3, FDX1, PALM2AKAP2, NOS3, KIF5B, NCKIPSD, GTF2H2, ATP1A4,
TRAM1, WDR33, NCOR2, PCMT1, TUBB2B, APOH, ITFG2, DOP1B, CT45A5, CNOT12, SORT1, ARMC8, MEAK7, CCT7, DNAL4, SND1, MAN2C1, FAM193B, SIK3, AHNAK2, PSMB6, TRAPPC8, TRAF7, EHD2, VPS8,
PI4KAP2, SPRR1B, BLVRA, SEPSECS, KLHDC2, LARP1, RPL7A, RPS11, SEMA7A, SEC24A, LRIG1, RHOD, ANKRD30A, EYA3, ERP44, SMIM7, SULT1A3, RPL19, ALB, ZNF445, STC2, CC2D1B, ANAPC5, ADI1, POLR1A,
PCDHB8, BAZ1B, CUL3, SKIL, TGFBRAP1, ZNF277, NSRP1, UVRAG, PTS, ZBTB40, ITPRID2, RAD23B, YIPF3, KHSRP, TRIM16, ACE, PHIP, TFDP2, CD55, SIRAL1, TRIM29, PTAR1, PPP2R3C, HPS6, BLTP3A,
HPRT1, FCRLA, PKP4, LAMC2, VPS39, YAP1, NUP58, GNL3, CCDC12, ATP11B, AP5S1, VPS33A, HMGXB4, HSPA1A, PRRT3, UBE2R2, PITPNM1, PLGRKT, ADH5, HSP90AA1, MAT2B, TMEM205, SYAP1, CD59, IGF2BP2,
CTCF, PITPNB, SETMAR, MRPS10, TMEM126A, SLPI, LAMB1, EIF5A2, PIK3R1, MIS18A, USP15, VCL, GINS3, BRMS1, AQR, CAMSAP2, GPX1, HDAC9, COXFA4L3, MOSPD2, ZBED3, RAB35, PHF8, CCDC50, CLCN7,
PTGR3, RPAIN, DDX17, KDM4A, PTGR2, HELLS
